Gene list: MP_ABNORMAL_VERTEBRAL_ARTERY_ORIGIN
Species: Mus musculus
Database: MSigDB 2026.2.Mm, Mammalian Phenotype Ontology
Description: any anomaly in the location from which the vertebral artery arises; each vertebral artery usually arises from the supraposterior aspect of the first part of the subclavian artery
Exact source: MP:0013996

Members (7):
Psph H13 Dhx35 Morc2a Npat Sh3pxd2a Rpgrip1l
